intellectual developmental disorder with ocular anomalies and distinctive facial features
Rattus norvegicus, Alliance of Genome Resources disease annotations

A syndromic intellectual disability that is characterized by global developmental delay, mildly impaired intellectual development, ophthalmologic anomalies, microcephaly or relative microcephaly, hearing loss, and characteristic facial features, and that has material basis in heterozygous mutation in the MTSS2 gene on chromosome 16q22.

Identifier: DOID:0081301
Synonyms: IDDOF; MTSS2-related neurodevelopmental disorder
Parent terms: is a autosomal dominant disease; is a syndromic intellectual disability; is a Facies; is a Eye Abnormalities
Evidence codes: IEA electronic annotation

Associated genes (2):
- Mtss1 (MTSS I-BAR domain containing 1): implicated via orthology, IEA based on mim (Dme)
- Mtss2 (MTSS I-BAR domain containing 2): implicated via orthology, IEA based on MTSS2 (Hsa), mim (Dme)
